GO term: tight junction organization
Species: Macaca mulatta
Database: Gene Ontology annotations
Description: A process that is carried out at the cellular level which results in the assembly, arrangement of constituent parts, or disassembly of a tight junction. A tight junction seals cells together in an epithelium in a way that prevents even small molecules from leaking from one side of the sheet to the other.
Identifier: GO:0120193
Synonyms: occluding cell junction organization; occluding junction organization
Parent terms: is a cell-cell junction organization
Child terms with annotated genes: tight junction assembly (43)
Aspect: biological process
Evidence codes: IEA electronic annotation

Genes annotated directly: involved in, IEA (4):
CRB3, OCLN, PLEC, CLDN18

Further genes annotated to more specific terms (41):
- ACTG1 (actin gamma 1)
- CDC45 (cell division cycle 45)
- CDH5 (cadherin 5)
- CLDN1 (claudin 1)
- CLDN10 (claudin 10)
- CLDN11 (claudin 11)
- CLDN14 (claudin 14)
- CLDN15 (claudin 15)
- CLDN16 (claudin 16)
- CLDN19 (claudin 19)
- CLDN20 (claudin 20)
- CLDN22 (claudin 22)
- CLDN23 (claudin 23)
- CLDN24 (claudin 24)
- CLDN25 (claudin 25)
- CLDN3 (claudin 3)
- CLDN4 (claudin 4)
- CLDN6 (claudin 6)
- CLDN7 (claudin 7)
- CLDN8 (claudin 8)
- DLG1 (discs large MAGUK scaffold protein 1)
- DSG3 (desmoglein 3)
- ECT2 (epithelial cell transforming 2)
- ESAM (endothelial cell adhesion molecule)
- F6Z8S4
- FRMPD2 (FERM and PDZ domain containing 2)
- GRHL2 (grainyhead like transcription factor 2)
- ILDR1 (immunoglobulin like domain containing receptor 1)
- LSR (lipolysis stimulated lipoprotein receptor)
- MARVELD2 (MARVEL domain containing 2)
- MARVELD3 (MARVEL domain containing 3)
- MPDZ (multiple PDZ domain crumbs cell polarity complex component)
- MPP7 (MAGUK p55 scaffold protein 7)
- OCEL1 (occludin/ELL domain containing 1)
- PAK2 (p21 (RAC1) activated kinase 2)
- PATJ (PATJ crumbs cell polarity complex component)
- PECAM1 (platelet and endothelial cell adhesion molecule 1)
- POF1B (POF1B actin binding protein)
- RAB13 (RAB13, member RAS oncogene family)
- RAMP2 (receptor activity modifying protein 2)
- TBCD (tubulin folding cofactor D)
